Disease: Laurin-Sandrow syndrome
Species: Homo sapiens
Database: Alliance of Genome Resources disease annotations
Description: A dysostosis characterized by polysyndactyly of hands and/or feet, mirror image duplication of the feet, nasal defects, and loss of identity between fibula and tibia that has material basis in heterozygous inheritance of small (less than 80kb) duplications in a SHH regulatory element located in intron 5 of the LMBR1 gene on chromosome 7q36.3.
Identifier: DOID:0111350
Synonyms: duplication of fibula and ulna with absence of tibia and radius; fibula ulna duplication, tibia radius absence; Laurin-Sandrow syndrome, segmental; LSS; miccor hands and feet with nasal defects; MIP
Parent terms: is a autosomal dominant disease; is a dysostosis; is a syndrome; is a Congenital Foot Deformities; is a Ectromelia; is a Congenital Hand Deformities; is a Multiple Abnormalities
Evidence codes: IAGP association of genotype and phenotype

Associated genes (1):
- LMBR1 (limb development membrane protein 1): implicated, IAGP
